# MOT2 (CCR4-NOT core ubiquitin-protein ligase subunit MOT2)

Organism: Saccharomyces cerevisiae
Source: TFLink, small- and large-scale evidence

Targets (97):
- ABM1 (Abm1p)
- AIF1 (Aif1p)
- AKR2 (putative palmitoyltransferase AKR2)
- ALT1 (alanine transaminase ALT1)
- APC4 (anaphase promoting complex subunit 4)
- APE3 (aminopeptidase Y)
- APP1 (phosphatidate phosphatase APP1)
- AQR1 (Aqr1p)
- ARG4 (argininosuccinate lyase ARG4)
- ARV1 (sterol homeostasis protein ARV1)
- BAT2 (branched-chain-amino-acid transaminase BAT2)
- CAR2 (ornithine-oxo-acid transaminase)
- CDC21 (thymidylate synthase)
- CIT2 (citrate (Si)-synthase CIT2)
- CPD1 (2',3'-cyclic-nucleotide 3'-phosphodiesterase)
- CRP1 (Crp1p)
- CTI6 (Cti6p)
- DAM1 (Dam1p)
- DBP7 (putative ATP-dependent RNA helicase)
- DMA2 (ubiquitin-conjugating protein DMA2)
- DOA1 (Doa1p)
- DPH1 (2-(3-amino-3-carboxypropyl)histidine synthase)
- DSK2 (ubiquitin domain-containing protein DSK2)
- ELA1 (elongin A)
- ELO1 (fatty acid elongase ELO1)
- ERG11 (sterol 14-demethylase)
- ERG7 (lanosterol synthase ERG7)
- FIP1 (cleavage polyadenylation factor subunit FIP1)
- FLC1 (flavin adenine dinucleotide transporter)
- GIM4 (tubulin-binding prefolding complex subunit GIM4)
- GPB1 (Gpb1p)
- HFD1 (hexadecenal dehydrogenase)
- ICT1 (lysophosphatidic acid acyltransferase ICT1)
- IME1 (transcription factor IME1)
- IZH4 (Izh4p)
- KDX1 (putative protein kinase KDX1)
- KRE6 (beta-glucan synthesis-associated protein KRE6)
- MCH4 (Mch4p)
- MET14 (adenylyl-sulfate kinase)
- MNN1 (alpha-1,3-mannosyltransferase MNN1)
- MNS1 (mannosyl-oligosaccharide 1,2-alpha-mannosidase)
- MSB2 (Msb2p)
- MSS1 (Mss1p)
- MTC1 (DUF5427 domain-containing protein MTC1)
- MYO4 (myosin 4)
- NDE1 (NADH-ubiquinone reductase (H(+)-translocating) NDE1)
- NET1 (Net1p)
- NOG2 (putative GTPase NOG2)
- NRG1 (transcriptional regulator NRG1)
- NSI1 (Nsi1p)
- OCH1 (initiation-specific alpha-1,6-mannosyltransferase)
- OPY1 (Opy1p)
- ORC6 (origin recognition complex subunit 6)
- PCL1 (Pcl1p)
- PDR12 (ATP-binding cassette multidrug transporter PDR12)
- PET309 (Pet309p)
- PHM6 (Phm6p)
- PHO5 (acid phosphatase PHO5)
- PML1 (Pml1p)
- PPS1 (tyrosine/serine/threonine protein phosphatase PPS1)
- PRM7 (pheromone-regulated protein PRM7)
- PRS1 (ribose phosphate diphosphokinase subunit PRS1)
- QCR6 (ubiquinol--cytochrome-c reductase subunit 6)
- RGA1 (GTPase-activating protein RGA1)
- RGT2 (glucose sensor)
- RPS21B (40S ribosomal protein eS21 RPS21B)
- RPS26B (40S ribosomal protein eS26 RPS26B)
- RPS29B (40S ribosomal protein uS14 RPS29B)
- RTS3 (Rts3p)
- RTT109 (H3 histone acetyltransferase RTT109)
- SAF1 (SCF ubiquitin ligase complex subunit SAF1)
- SEN54 (tRNA splicing endonuclease subunit SEN54)
- SHE1 (She1p)
- SHE2 (She2p)
- SHY1 (cytochrome oxidase assembly protein SHY1)
- SIP5 (Sip5p)
- SND2 (Snd2p)
- SNX41 (Snx41p)
- SPS19 (2,4-dienoyl-CoA reductase (NADPH))
- SPT16 (chromatin-remodeling protein SPT16)
- STB2 (Stb2p)
- SWI1 (Swi1p)
- TMT1 (trans-aconitate 3-methyltransferase)
- TOA1 (transcription initiation factor IIA large subunit)
- TOS4 (Tos4p)
- TPI1 (triose-phosphate isomerase TPI1)
- TPN1 (Tpn1p)
- TPO5 (Tpo5p)
- UFD2 (ubiquitin-ubiquitin ligase UFD2)
- URB2 (ribosome biogenesis protein URB2)
- USE1 (SNAP receptor USE1)
- VMA6 (H(+)-transporting V0 sector ATPase subunit d)
- WHI2 (Whi2p)
- WTM1 (transcriptional modulator)
- YCK1 (serine/threonine protein kinase YCK1)
- YMR1 (phosphatidylinositol-3-phosphatase YMR1)
- YRO2 (Yro2p)
